Disease: Quadriceps weakness
Species: Homo sapiens
Database: DisGeNET, all sources
UMLS: C0577655
Class: Sign or Symptom

Score 0.1 to 0.3 (11):
- ADSS1 (adenylosuccinate synthase 1)
- SLC25A4 (solute carrier family 25 member 4)
- POLG (DNA polymerase gamma, catalytic subunit)
- TTN (titin)
- DYSF (dysferlin)
- MFN2 (mitofusin 2)
- POLG2 (DNA polymerase gamma 2, accessory subunit)
- TRIM32 (tripartite motif containing 32)
- RRM2B (ribonucleotide reductase regulatory TP53 inducible subunit M2B)
- TWNK (twinkle mtDNA helicase)
- PYROXD1 (pyridine nucleotide-disulphide oxidoreductase domain 1)

Score below 0.1, mostly text-mined (4):
- HLA-DRB1 (major histocompatibility complex, class II, DR beta 1)
- VDR (vitamin D receptor)
- RBM45 (RNA binding motif protein 45)
- COPD (Pulmonary disease, chronic obstructive, severe early-onset)
